NR6A1 (nuclear receptor subfamily 6 group A member 1)
Homo sapiens, ChEA3 tissue library, fibroblast

Content: genes co-expressed with the factor in samples of this tissue

Co-expressed genes (300):
CHD7 ESRP1 DGKK LIN28B POU2F1 NKAIN1 ACVR2B ADD2 WNK3 HLA-DPB2 TET1 LEMD1 AIF1 INPP5F GABRB3 USP44 RP11-520B13.8 TTC9 STRBP PROM1 RP5-1155K23.4 TRIM71 TRIM24 ZNF462 L1TD1
RP11-78F17.3 VWDE GRID2 CECR2 HLA-DPA3 IGF2BP1 SMARCC1 TDRP RAB25 KDM6A SALL4 PHF21B HTR7 JARID2 AIF1L PROKR1 CRIP3 B3GALT5 GABRP CRIPTO SEPHS1 MAL2 FNBP1L FAM169A PREX2
FABP6 PHC1P1 NANOG CCND2 JPH1 OR13K1P SMIM24 FAR2P2 P2RY1 FGFBP3 CKMT1A RP11-255H23.2 RBPMS2 SLC7A3 PLCH1 SALL2 ADGRV1 CXADR HOOK1 GABRQ LRRN1 DUSP16 RASL11B SYT2 BEND3
LCK CUX2 FGFR2 HCN4 KLKB1 LIN28A RP11-138C24.2 EMX1 PHC1 SYT6 CAMKV HMGB3 VRTN MAPK4 CCDC88C PHB1P2 KDF1 FHIP1A JADE1 TOX3 CHST4 NASP GRHL2 FHDC1 ENTREP1
RP11-420K14.3 CGNL1 ZFP42 FZD3 F11R ADCY2 WFDC6 SINHCAF BNIP3P22 MYO5C CALN1 HSD11B2 PTPRZ1 AK4 VN1R51P COBL TC2N GPR19 TESMIN SORL1 PRKX KDM1A PAICS ACACA JMJD1C
ZNF93 AC018641.7 PCDH11X RP5-862P8.2 PLA2G3 EPCAM NDUFB8P1 EIF4EBP2 PHLPP1 EPHX3 KLHL23 ALMS1 H1-6 RP11-255A11.4 MED12L ARID3B DENND1C SUMO2P2 PAK1 PROK2 NLN ZBTB39 CD24 NELL2 ZNF423
FAM124A C13orf42 PRSS45P PRKCB IGSF21 SEMA6A MYCN KLHL4 VANGL2 IQGAP2 RP11-365D9.1 UNC13A MROH3P MARK1 OR5AW1P MAP3K9 TUNAR NLGN4X RCC2 CALB1 POLR3G TICRR MTCO3P35 GPR139 GRIP1
PROSER1 HMX2 SNRPN CKMT1B LRBA TBX22 CNOT1 RP11-313J2.1 MAP7 SLFN13 RYR2 ZNF732 BEND4 TACR3 AFDN PAIP2B IGDCC3 AASS RAB3C PDE7A SCG3 MDN1 TAS2R6P ZDHHC22 B3GNT7
GRPR LARS1 ANOS1 MRPS18AP1 EPB41 TERF1 GRK3 XKR7 PIM2 RFX7 LRP8 ARFGEF3 AC010975.2 ADAM22 STK26 KCNQ2 GCNT2 TCEAL2 TMEM125 CCDC141 GABRA5 EPB41L4B RBM47 ARHGAP19 SPRY4
MYO3A PRKCQ OR13H1 RP3-425C14.7 MEX3A AP000563.2 WFDC2 ANAPC1 SEPTIN3 ANKRD18CP KIF21B PPM1H GLDC CLCP1 RAPGEF5 IGF2BP3 ABCF2P2 IL17RD CYYR1 C19orf84 SBK1 CBX2 PLEKHG4B RP11-927P21.12 H1-1
RIMS3 CTC-260E6.7 TUBB2B TMEM151B ATP6V0E1P3 RP11-185O21.1 WSCD1 GGA2 UGT8 ZNF532 HSD17B4 UGT3A2 PCDH1 CBX5 BEX2 NLRP2 KB-1907C4.2 MBTD1 HSPD1 SHANK2 TAF4B DDX18 CACNA2D2 CRABP1 CACNA1B
BUB1B N4BP3 AC109631.1 VASH2 DSG2 TEX15 HSP90AB1 IGSF1 SEMA4D PROKR2 SELENOV GLS2 BPTF RP11-284L19.1 CCNJL NSUN7 ST6GAL1 SPTSSB ROR1 NECTIN1 CBL PLEKHH1 RP11-15H20.8 LRRC8B HMGB1P23
